Transcription factor: LHX5 (LIM homeobox 5)
Species: Homo sapiens
Database: ChEA3, GTEx co-expression library
Content: the 300 genes whose expression follows the factor's most closely across GTEx samples

Co-expressed genes (300):
GLRA2, IGLON5, GRIA4, NHLH2, LGALS16, HPCAL1, SPOCK2, PPP1R17, TRIM67, MYT1, VAT1L, NRXN2, DISP2, SKOR1, RIT2, TMEM132E, PVALB, GPR137C, ARFGEF3, ARHGEF33, STMN2, CAMK2N2, PCDHGC4, SYT4, CLSTN3,
KCNK9, MEGF11, GRM1, ECE2, CA10, FSTL5, GRIK2, SMIM18, KCNC1, GRID2, PODXL2, ERAS, CBLN1, TMEM145, MMP24, ZIC3, SLC35F4, PKIB, SRRM3, AKAIN1, EN2, CDH18, ENO2, ABCG4, HID1,
RAC3, UNCX, ELAVL3, PPM1H, SHF, BARHL2, MAST1, CARMIL3, SRGAP3, GNG13, AMER3, ZIC5, XKR7, CACNA1G, CACNG2, ZIC4, MAGEE2, ADAM22, ACHE, SLC8A2, MIR124-1HG, SLC1A6, GALNT13, SRRM4, FUT9,
VSX1, TLX3, KCND2, PABPC1L2A, SPTBN4, BARHL1, CBLN3, FAM131C, LINC02552, ZIC2, TMEM266, ZFYVE28, IQSEC3, CACNA1A, TRPM3, GPR83, PPFIA4, SLC12A5, PPIP5K1, RNF112, PABPC1L2B, CCDC175, PKD1, HECTD4, RGS11,
ADAM11, CNPY1, GRM4, HTR5A, FAM241B, GABRD, KCTD2, INPP5F, TMC2, ZIC1, ATXN7L3B, ANKRD34C, BSPH1, ZP2, CPLX4, RHBDL1, NPFFR1, GABRA6, BTBD3, TRIM3, SYT2, PRR35, MTCL1, FGF17, CDH22,
PTPRR, SALL2, PAX6, MAPK8IP3, GALNT9, MADD, MTCL2, FGF3, CDR2L, TRIM46, SHISA8, SCN2A, TRIM9, ALS2, VAX2, STRC, CAMKK2, L1CAM, CCDC177, TIAM1, STXBP1, MCF2L, UBAP1L, MATCAP2, CHN2,
BRICD5, PCDHA8, CLVS2, KCTD8, PCLO, DNM3, NEUROD1, OTX2, CRTAM, CALN1, TFAP2E, CKMT1B, FAT2, PPP2R5B, STX1B, SBK1, RAP1GAP2, GRIN2C, WSCD2, GACAT2, SEZ6L2, TUBB4A, CALB2, DAB2IP, TMEM178A,
CADM3, ZCCHC12, RALYL, OR1F1, CACNA1B, NPTX1, SYNGR1, RALGPS1, GPR148, CACNA1G-AS1, NDRG4, UNC80, SH3GL2, PNMA6F, CELSR3, GRIPAP1, PRRT2, STXBP5L, KIAA0513, SYT9, SLC6A7, TMEM151B, KCNAB3, ATP6V1G2, NREP,
VPS53, NPSR1, GPR162, KIAA0087, NAP1L3, ETV1, CAMK4, YPEL4, USP22, KCNK1, MICAL2, PLEKHD1, VWC2, KLC1, AP3B2, ATP8A2, ACAP3, SGSM1, SKOR2, NRXN3, RBFOX3, FNDC9, CERS5, NEUROD2, SCRT2,
SV2A, GRID2IP, LINC00304, HCN3, KRTAP5-AS1, ZNF521, TUBB3, SPTAN1, KLC2, SLC22A17, RAB37, ANKS6, NMNAT2, NECAP1, FRMPD3, LINC02010, DIRAS2, PCBP4, C20orf204, RASGRF1, IGSF21, CCNP, PDZD7, TCEAL6, GLCE,
LINC01561, TMEM59L, SLC7A14, MDGA1, GOLGA7B, ADD2, FBXO44, LZTS3, ANK3, ZNF702P, CNTN6, NAP1L5, SAMD14, SNAP91, ZBTB18, MAP1B, DGCR5, FGF20, LHFPL4, LINC02054, LGALS13, C14orf132, PAK5, LINC01532, ZNF382,
MAB21L1, SYNGR3, FAM131B, PVALEF, RELN, RASGEF1C, KLHL3, KDM4C, RTN1, SEZ6L, ATP1A3, TERF2IP, B4GALNT1, CHD7, PCDHA5, CAMTA1, PLK5, TDRKH-AS1, ADGRL1, RUFY2, LCN8, GPR158, OPCML, TLE2, CCKBR
